MP:0011703 increased fibroblast proliferation
Mus musculus, Enrichr library MGI Mammalian Phenotype 2017

Set type: genes associated with a phenotype

Genes (36):
- Acp1 (acid phosphatase 1, soluble)
- Dok1 (docking protein 1)
- Cacybp (calcyclin binding protein)
- Cbx7 (chromobox 7)
- Ccdc80 (coiled-coil domain containing 80)
- Cdkn1a (cyclin dependent kinase inhibitor 1A)
- Cdkn2a (cyclin dependent kinase inhibitor 2A)
- Cdkn2b (cyclin dependent kinase inhibitor 2B)
- Col17a1 (collagen, type XVII, alpha 1)
- Fbxo4 (F-box protein 4)
- Fgfr3 (fibroblast growth factor receptor 3)
- Gadd45a (growth arrest and DNA-damage-inducible 45 alpha)
- Hint1 (histidine triad nucleotide binding protein 1)
- Hmgn1 (high mobility group nucleosomal binding domain 1)
- Hsd11b1 (hydroxysteroid 11-beta dehydrogenase 1)
- Htatip2 (HIV-1 Tat interactive protein 2)
- Ing1 (inhibitor of growth family, member 1)
- Ip6k2 (inositol hexaphosphate kinase 2)
- Lats1 (large tumor suppressor)
- Lum (lumican)
- Mdm2 (MDM2 proto-oncogene)
- Ndrg2 (N-myc downstream regulated gene 2)
- Nono (non-POU-domain-containing, octamer binding protein)
- Nupr1 (nuclear protein transcription regulator 1)
- Pak2 (p21 (RAC1) activated kinase 2)
- Patz1 (POZ (BTB) and AT hook containing zinc finger 1)
- Pdgfra (platelet derived growth factor receptor, alpha polypeptide)
- Phf14 (PHD finger protein 14)
- Pml (promyelocytic leukemia)
- Rbl1 (RB transcriptional corepressor like 1)
- Ski (ski proto-oncogene)
- Sulf1 (sulfatase 1)
- Sulf2 (sulfatase 2)
- Taf4 (TATA-box binding protein associated factor 4)
- Trp53 (transformation related protein 53)
- Vcl (vinculin)
